negative regulation of TORC1 signaling
Bos taurus, Gene Ontology annotations

Any process that stops, prevents or reduces the frequency, rate or extent of TORC1 signaling.

Identifier: GO:1904262
Synonyms: down regulation of TORC1 signal transduction; down regulation of TORC1 signaling; down-regulation of TORC1 signal transduction; down-regulation of TORC1 signaling; downregulation of TORC1 signal transduction; downregulation of TORC1 signaling
Parent terms: is a negative regulation of TOR signaling; is a regulation of TORC1 signaling
Regulates: negatively regulates TORC1 signaling
Aspect: biological process
Evidence codes: IBA biological aspect of ancestor; IEA electronic annotation; ISS sequence or structural similarity

Genes annotated directly (12):
- CASTOR1 (cytosolic arginine sensor for mTORC1 subunit 1): involved in, IEA; ISS; IBA
- GABARAP (GABA type A receptor-associated protein): involved in, ISS; IEA
- ITFG2 (integrin alpha FG-GAP repeat containing 2): involved in, IEA; ISS; IBA
- NLK (nemo like kinase): involved in, ISS; IEA
- NPRL2 (NPR2 like, GATOR1 complex subunit): involved in, ISS; IBA; IEA
- PRKACA (protein kinase cAMP-activated catalytic subunit alpha): involved in, ISS; IEA
- PRKACB (protein kinase cAMP-activated catalytic subunit beta): involved in, ISS
- PSENEN (presenilin enhancer, gamma-secretase subunit): involved in, ISS
- SESN2 (sestrin 2): involved in, ISS; IBA; IEA
- STING1 (stimulator of interferon response cGAMP interactor 1): involved in, IEA; ISS
- SZT2 (SZT2 subunit of KICSTOR complex): involved in, IBA
- TBC1D7 (TBC1 domain family member 7): involved in, ISS

Genes annotated directly: involved in, IEA (17):
CASTOR2, DEPTOR, KPTN, MAPK3, NPC1, RNF152, RNF167, SAR1A, SAR1B, SESN1, SIRT1, SPAAR, STK11, TBK1, TSC2, TULP3, YWHAZ

Genes annotated directly: involved in, IBA; IEA (6):
AKT1S1 ATM DEPDC5 KICS2 NPRL3 SESN3
